# Ventricular Cardiac Muscle Cell Membrane Repolarization (GO:0099625)

Organism: Homo sapiens
Source: Enrichr library GO Biological Process 2026
Set type: genes annotated to a Gene Ontology biological process
Resource: http://www.geneontology.org/

Genes (9):
DLG1 KCND3 KCNE1 KCNE2 KCNH2 KCNJ3 KCNJ5 KCNJ8 KCNQ1
